methionine metabolic process
Homo sapiens, Harmonizome dataset GO Biological Process Annotations 2015

The chemical reactions and pathways involving methionine (2-amino-4-(methylthio)butanoic acid), a sulfur-containing, essential amino acid found in peptide linkage in proteins. (Gene Ontology, GO_0006555)

Link: http://amigo.geneontology.org/amigo/term/GO:0006555
Set type: biological process

Genes (19):
- ADI1 (acireductone dioxygenase 1)
- APIP (APAF1 interacting protein)
- BHMT (betaine--homocysteine S-methyltransferase)
- BHMT2 (betaine--homocysteine S-methyltransferase 2)
- EIF2B1 (eukaryotic translation initiation factor 2B subunit alpha)
- EIF2B2 (eukaryotic translation initiation factor 2B subunit beta)
- EIF2B4 (eukaryotic translation initiation factor 2B subunit delta)
- ENOPH1 (enolase-phosphatase 1)
- GNMT (glycine N-methyltransferase)
- GOT1 (glutamic-oxaloacetic transaminase 1)
- MRI1 (methylthioribose-1-phosphate isomerase 1)
- MSRA (methionine sulfoxide reductase A)
- MTAP (methylthioadenosine phosphorylase)
- MTHFD1 (methylenetetrahydrofolate dehydrogenase, cyclohydrolase and formyltetrahydrofolate synthetase 1)
- MTHFD2L (methylenetetrahydrofolate dehydrogenase (NADP+ dependent) 2 like)
- MTHFR (methylenetetrahydrofolate reductase)
- MTR (5-methyltetrahydrofolate-homocysteine methyltransferase)
- MTRR (5-methyltetrahydrofolate-homocysteine methyltransferase reductase)
- SMS (spermine synthase)
